Organism: Homo sapiens
Source: ChEA3 tissue library, liver
Content: genes co-expressed with the factor in samples of this tissue

Co-expressed genes (300):
CDH12P1, CDH12P3, RP11-974F13, CDH12P4, OPN5, RP11-681H10.1, OR5B3, OR51A4, CCNI2, RP11-273P3.1, RP11-21I4.2, RP11-578F21.1, MARK2P5, AC145141.1, ZNF763, LLPHP1, RP11-631M6.2, RP11-154P18.2, RP4-798A17.5, RP11-393N4.1, RP4-668E10.3, PA2G4P4, HMGN1P33, RP11-340M11.1, MARK2P15,
TLR6, MTND6P19, CRIP1P2, ZNF568, CTB-95B16.1, OR6Q1, NANOGNBP1, TMPRSS11BNL, TRAJ34, RP11-1H15.1, RP11-433P17.1, RP11-791G16.2, PGM5P2, RP1-308E4.1, REXO1L1P, PALM2AKAP2, RP11-974F13.1, RPS12P5, MAB21L3, EXOG, RP11-410L14.1, OSTCP4, RP11-361A21.3, TMEM78, AKAP9,
NANOGNBP3, C4orf17, MTCO1P28, RP11-359M6.2, AC026348.1, RP11-459D22.1, RP11-403N16.5, HMGN1P16, AC138645.2, H3P26, NUTM2F, RP11-477J21.2, HRH4, AC008565.1, AL121657.4, CRYGS, TUBB4BP5, CTD-2593A12.3, AC110299.5, NCAPGP1, SPDYE4, WDR97, RP13-36G14.3, LCN1P1, HNRNPA3P6,
RP11-83A24.1, AC004980.7, AC062016.2, RNF148, STMN1P1, AC016712.1, RIMKLBP1, DDX10P1, AL049794.1, RP11-493L12.6, OR4A14P, THAP12P4, SERPINA13P, AC073109.2, OR2J4P, RPSAP36, SPINK9, RP11-109M19.4, AC007386.3, RP11-1029M24.4, AC006960.5, EML6, RP11-2A1.1, OR56A7P, RP11-624D20.1,
FCGR2C, RP1-95L4.3, OR4F17, RPL12P20, EPHB1, USP17L9P, RP11-127H13.1, ERVFRD-3, CTD-2535L24.2, ALDH7A1P2, RP11-515C16.1, RP11-1079J22.1, RP11-107C10.1, HTR1DP1, TEDDM1, CYP2A7P1, PBOV1, RPL23AP29, AC010150.1, AC141586.5, RP11-47I22.4, SCYL3, TAS2R39, ZAN, TERF1P5,
PSMC1P9, RPL6P2, RP11-731D1.3, IFNWP15, RP11-5N19.3, RP11-792A8.1, FAR1P1, OR5H3P, GTF3AP5, PPATP1, ZC3H8, CTB-54O9.9, CCDC172, AC013410.1, TPT1P8, NDUFA3P6, DUTP6, PCDHGA8, MTHFD2P6, TAF9BP1, IFNNP, AC018442.1, AC012066.1, SLC35E3, OR1L6,
NSRP1P1, RP11-50B3.1, RP11-174O3.4, AC004076.9, CTD-2301A4.3, NIP7P2, RP11-546M4.1, PDCL3P5, ASTN2, RP4-669B10.6, USP9YP4, PARD3B, SLCO1A2, RP11-159H10.1, POLR2J4, RP11-290L7.3, FTLP14, VDAC1P13, AC007041.2, RP11-374M1.10, RP11-759A9.2, RP11-525G12.1, RPS20P1, AC073150.6, RP11-197P3.1,
DDX3P2, CCT7P2, VN1R21P, RP1-229K20.9, RP11-443F16.1, POLR3DP1, CTA-313A17.2, ERICH3, SPCS2P3, RP11-76H14.2, BAZ2B, RP11-393N21.1, HSP90AB4P, RP11-570L14.1, FSIP2, MTCO1P1, RPS15AP10, CTAGE12P, OR2AE1, AC074141.3, DDX50P1, AC017028.1, C12orf71, RP11-476B13.2, MTCO1P30,
POLHP1, CEP170P1, NTAN1P2, RP11-89B16.2, NATP, HMGN1P28, OR5AW1P, STK3, SPATA31A7, HYDIN2, RPL23AP35, CTC-498M16.3, KLF3P1, UGT1A12P, RP11-263I1.1, CNTLN, AC090286.2, MAML3, POLR2J3, RPS6P22, BNIP3P27, PPP2R2DP1, CTBP2P7, RPS3P7, RP3-391O22.1,
NHSL2, HMGN1P12, RPL5P16, AC009303.3, RP11-34P1.4, RBM33, AC013470.8, MTND6P15, PNLIPRP1, RPL5P14, RP11-142I2.1, RP11-109L13.5, NPM1P40, NT5C1B-RDH14, TOB2P1, NPM1P13, AC004980.10, AC009948.7, SLC10A7, LL0XNC01-39B3.1, RP11-804M7.1, AC104058.1, AC069154.4, SETP21, RP11-102M11.1,
LYG2, RPL23AP90, HCAR1, OPHN1, GPR37L1, FBXO48, RP11-65B23.3, PHOX2B, MKRN5P, ARL5AP3, RP11-520B13.8, TPM3P7, RBM46, RSPH6A, NANOGP4, CTD-2302E22.5, PEX12P1, RP11-74E24.2, RPS23P6, RP11-844P9.4, RP11-391J13.1, RP11-60E8.4, GRAMD4P3, RP5-972B16.2, CTC-559E9.9,
RPL7P14, AP000619.6, RP11-241F15.5, PPIG, CIMIP5, BRD7P6, RP4-814D15.2, CYP2A7, AC004945.1, LUZP4P1, YPEL5P2, MTRNR2L7, RERGL, AC017079.3, AC006355.3, KIAA1958, AC004022.8, RP11-424M22.1, RP11-536C10.3, ENPP7P14, YAF2, CIR1P1, RP11-511I11.2, RP1-121G13.3, TMEM252

Transcription factor: TPRX1 (tetrapeptide repeat homeobox 1)
